Set: PMC9593712-mmc1.docx-2-SOX8 SOX8
Species: Homo sapiens
Database: Enrichr library Rummagene transcription factors
Study: PMC9593712
Set type: gene sets mined from supplementary tables of open-access papers
Resource: https://rummagene.com/

Genes (39):
- SRA1 (steroid receptor RNA activator 1)
- TBC1D4 (TBC1 domain family member 4)
- TG (thyroglobulin)
- TCF21 (transcription factor 21)
- STX16 (syntaxin 16)
- SYCP1 (synaptonemal complex protein 1)
- SPR (sepiapterin reductase)
- TDRD1 (tudor domain containing 1)
- SYCE1 (synaptonemal complex central element protein 1)
- STK11 (serine/threonine kinase 11)
- SULT2A1 (sulfotransferase family 2A member 1)
- SOX9 (SRY-box transcription factor 9)
- SPARC (secreted protein acidic and cysteine rich)
- SPINK5 (serine peptidase inhibitor Kazal type 5)
- TAC3 (tachykinin precursor 3)
- STIM1 (stromal interaction molecule 1)
- TACR3 (tachykinin receptor 3)
- TBCE (tubulin folding cofactor E)
- SRCAP (Snf2 related CREBBP activator protein)
- TBX1 (T-box transcription factor 1)
- SP7 (Sp7 transcription factor)
- SPO11 (SPO11 initiator of meiotic double strand breaks)
- SPRY4 (sprouty RTK signaling antagonist 4)
- SRD5A1 (steroid 5 alpha-reductase 1)
- STAR (steroidogenic acute regulatory protein)
- SYCP2 (synaptonemal complex protein 2)
- SUPT3H (SPT3 homolog, SAGA and STAGA complex component)
- STAT3 (signal transducer and activator of transcription 3)
- TCIRG1 (T cell immune regulator 1, ATPase H+ transporting V0 subunit a3)
- TGFB3 (transforming growth factor beta 3)
- SRY (sex determining region Y)
- SRD5A2 (steroid 5 alpha-reductase 2)
- SYCP3 (synaptonemal complex protein 3)
- TAF4B (TATA-box binding protein associated factor 4b)
- STPG1 (sperm tail PG-rich repeat containing 1)
- SQSTM1 (sequestosome 1)
- STRA8 (stimulated by retinoic acid 8)
- STAT5B (signal transducer and activator of transcription 5B)
- STAG3 (STAG3 cohesin complex component)
